Organism: Homo sapiens
Source: Harmonizome dataset GO Molecular Function Annotations 2015
Set type: molecular function

Genes (8):
ANXA1, BLM, RAD54L, RECQL, RECQL4, SMARCA1, SMARCAL1, ZRANB3

Set: annealing activity
A nucleic acid binding activity that brings together complementary sequences of nucleic acids so that they pair by hydrogen bonds to form a double-stranded polynucleotide. (Gene Ontology, GO_0097617)
Link: http://amigo.geneontology.org/amigo/term/GO:0097617
